# PMC12227274-CUP-52-523-s001.pdf-1-MYCL1_MYCL

Organism: Homo sapiens
Source: Harmonizome dataset Rummagene Transcription Factor Associations 2026
Set type: transcription factor
Association: gene-transcription factor associations from automated text-mining of biomedical literature
Measurement: association by text-mining

Genes (17):
NOTCH2 NCOA3 NOTCH1 NEGR1 MYOD1 NF1 NF2 NOTCH3 NBN NFKBIA MYD88 NKX3-1 NAB2 NFE2L2 NCOR1 MYCN NKX2-1

Study: PMC12227274
